# ribokinase activity

Organism: Drosophila melanogaster
Source: Gene Ontology annotations
Aspect: molecular function
Evidence codes: IBA biological aspect of ancestor; IEA electronic annotation

Catalysis of the reaction: ATP + D-ribose = ADP + D-ribose 5-phosphate.

Genes annotated directly (2):
- CG13369 (uncharacterized protein): enables, IEA; IBA
- CG17010 (uncharacterized protein): enables, IEA; IBA

Identifier: GO:0004747
Parent terms: is a phosphotransferase activity, alcohol group as acceptor; is a carbohydrate kinase activity
